# GOBP_CAMP_BIOSYNTHETIC_PROCESS

Organism: Mus musculus
Source: MSigDB 2026.2.Mm, GO biological process

cAMP biosynthetic process

Members (18):
Adcy1, Adcy10, Adcy2, Adcy3, Adcy4, Adcy5, Adcy6, Adcy7, Adcy8, Adcy9, Adcyap1, Adcyap1r1, Cartpt, Ntsr1, Ptger2, Ptger3, Ptger4, Pth2

Exact source: GO:0006171
